# Adult-onset citrullinemia type 2

Organism: Homo sapiens
Source: Harmonizome dataset CTD Gene-Disease Associations
Set type: disease
Association: gene-disease associations by manual literature curation
Measurement: association by literature curation

Citrullinemia type 2 is a severe subtype of citrin deficiency (see this term) characterized clinically by adult onset (20 and 50 years of age), recurrent episodes of hyperammonemia and associated neuropsychiatric symptoms such as nocturnal delirium, confusion, restlessness, disorientation, drowsiness, memory loss, abnormal behavior (aggression, irritability, and hyperactivity), seizures, and coma. (Orphanet Rare Disease Ontology, Orphanet_247585)

Genes (1):
- SLC25A13 (solute carrier family 25 member 13)

Link: http://ctdbase.org/detail.go?type=disease&acc=MESH:C538053
